# cysteine dioxygenase activity

Organism: Candida albicans SC5314
Source: Gene Ontology annotations
Aspect: molecular function
Evidence codes: IBA biological aspect of ancestor

Catalysis of the reaction: L-cysteine + O2 = 3-sulfino-L-alanine + H+.

Genes annotated directly (1):
- CDG1 (Cdg1p): enables, IBA

Identifier: GO:0017172
Parent terms: is a oxidoreductase activity, acting on single donors with incorporation of molecular oxygen, incorporation of two atoms of oxygen
